# benzoate catabolic process

Organism: Pseudomonas aeruginosa PAO1
Source: Gene Ontology annotations
Aspect: biological process
Evidence codes: IEA electronic annotation

The chemical reactions and pathways resulting in the breakdown of benzoate, the anion of benzoic acid (benzenecarboxylic acid), a fungistatic compound widely used as a food preservative; it is conjugated to glycine in the liver and excreted as hippuric acid.

Genes annotated directly (1):
- pobA (4-hydroxybenzoate 3-monooxygenase): involved in, IEA

Identifier: GO:0043639
Synonyms: benzoate breakdown; benzoate catabolism; benzoate degradation
Parent terms: is a benzoate metabolic process; is a monocarboxylic acid catabolic process
